microRNA set: TNPO2
Species: Homo sapiens
Database: miEAA, miRTarBase mature

microRNAs (124):
hsa-miR-1229-5p, hsa-miR-1249-5p, hsa-miR-1253, hsa-miR-125a-5p, hsa-miR-1306-5p, hsa-miR-135a-5p, hsa-miR-135b-5p, hsa-miR-140-3p, hsa-miR-184, hsa-miR-186-5p, hsa-miR-1909-3p, hsa-miR-191-5p, hsa-miR-197-5p, hsa-miR-19a-3p, hsa-miR-19b-3p, hsa-miR-224-3p, hsa-miR-25-3p, hsa-miR-302c-5p, hsa-miR-3126-5p, hsa-miR-3132, hsa-miR-3150b-3p, hsa-miR-3153, hsa-miR-3165, hsa-miR-3175, hsa-miR-3176,
hsa-miR-3190-5p, hsa-miR-3199, hsa-miR-331-3p, hsa-miR-3616-3p, hsa-miR-378j, hsa-miR-3910, hsa-miR-3922-3p, hsa-miR-3926, hsa-miR-4268, hsa-miR-4271, hsa-miR-4292, hsa-miR-4318, hsa-miR-4328, hsa-miR-4434, hsa-miR-4448, hsa-miR-4469, hsa-miR-4516, hsa-miR-455-3p, hsa-miR-4689, hsa-miR-4690-5p, hsa-miR-4710, hsa-miR-4716-3p, hsa-miR-4722-3p, hsa-miR-4725-3p, hsa-miR-4747-5p,
hsa-miR-4755-3p, hsa-miR-4779, hsa-miR-4782-5p, hsa-miR-4784, hsa-miR-4804-5p, hsa-miR-495-3p, hsa-miR-5006-5p, hsa-miR-508-5p, hsa-miR-5093, hsa-miR-5196-5p, hsa-miR-522-3p, hsa-miR-542-5p, hsa-miR-548a-3p, hsa-miR-548ar-3p, hsa-miR-548az-3p, hsa-miR-548e-3p, hsa-miR-548f-3p, hsa-miR-548s, hsa-miR-552-5p, hsa-miR-5581-3p, hsa-miR-5582-3p, hsa-miR-5584-5p, hsa-miR-5688, hsa-miR-5703, hsa-miR-5706,
hsa-miR-580-3p, hsa-miR-583, hsa-miR-598-3p, hsa-miR-605-3p, hsa-miR-6072, hsa-miR-6077, hsa-miR-615-3p, hsa-miR-625-5p, hsa-miR-665, hsa-miR-6722-3p, hsa-miR-6727-3p, hsa-miR-6733-5p, hsa-miR-6739-5p, hsa-miR-6742-3p, hsa-miR-6749-3p, hsa-miR-6770-5p, hsa-miR-6772-3p, hsa-miR-6776-5p, hsa-miR-6777-5p, hsa-miR-6779-3p, hsa-miR-6780b-5p, hsa-miR-6783-5p, hsa-miR-6791-5p, hsa-miR-6794-5p, hsa-miR-6797-5p,
hsa-miR-6798-5p, hsa-miR-6804-5p, hsa-miR-6815-3p, hsa-miR-6824-5p, hsa-miR-6839-5p, hsa-miR-6840-3p, hsa-miR-6856-3p, hsa-miR-6858-5p, hsa-miR-6861-5p, hsa-miR-6870-3p, hsa-miR-6872-3p, hsa-miR-6873-5p, hsa-miR-6875-5p, hsa-miR-6878-5p, hsa-miR-6880-5p, hsa-miR-6886-5p, hsa-miR-6889-5p, hsa-miR-6891-3p, hsa-miR-7-1-3p, hsa-miR-7-2-3p, hsa-miR-8052, hsa-miR-8071, hsa-miR-874-5p, hsa-miR-92b-3p
